Set: GOBP_REGULATION_OF_SIGNALING_RECEPTOR_ACTIVITY
Species: Homo sapiens
Database: MSigDB 2026.2.Hs, GO biological process
Description: regulation of signaling receptor activity
Exact source: GO:0010469

Members (44):
- ADAM22 (ADAM metallopeptidase domain 22)
- CACNG2 (calcium voltage-gated channel auxiliary subunit gamma 2)
- CACNG3 (calcium voltage-gated channel auxiliary subunit gamma 3)
- CACNG4 (calcium voltage-gated channel auxiliary subunit gamma 4)
- CACNG5 (calcium voltage-gated channel auxiliary subunit gamma 5)
- CACNG7 (calcium voltage-gated channel auxiliary subunit gamma 7)
- CACNG8 (calcium voltage-gated channel auxiliary subunit gamma 8)
- CAV3 (caveolin 3)
- CCRL2 (C-C motif chemokine receptor like 2)
- CGA (glycoprotein hormones, alpha polypeptide)
- CHMP6 (charged multivesicular body protein 6)
- CLEC12B (C-type lectin domain family 12 member B)
- CNIH2 (cornichon family AMPA receptor auxiliary protein 2)
- CNIH3 (cornichon family AMPA receptor auxiliary protein 3)
- CNRIP1 (cannabinoid receptor interacting protein 1)
- CRH (corticotropin releasing hormone)
- CRHBP (corticotropin releasing hormone binding protein)
- DAPK1 (death associated protein kinase 1)
- ERRFI1 (ERBB receptor feedback inhibitor 1)
- GPRC5A (G protein-coupled receptor class C group 5 member A)
- GREM2 (gremlin 2, DAN family BMP antagonist)
- IL10 (interleukin 10)
- IL11 (interleukin 11)
- IL11RA (interleukin 11 receptor subunit alpha)
- IL6ST (interleukin 6 cytokine family signal transducer)
- LGI1 (leucine rich glioma inactivated 1)
- LYNX1 (Ly6/neurotoxin 1)
- MINK1 (misshapen like kinase 1)
- OPRM1 (opioid receptor mu 1)
- PATE4 (prostate and testis expressed 4)
- PRRT1 (proline rich transmembrane protein 1)
- PSCA (prostate stem cell antigen)
- RARRES2 (retinoic acid receptor responder 2)
- SHISA7 (shisa family member 7)
- SLURP2 (secreted LY6/PLAUR domain containing 2)
- SNX6 (sorting nexin 6)
- SOCS4 (suppressor of cytokine signaling 4)
- SOCS5 (suppressor of cytokine signaling 5)
- TAFA1 (TAFA chemokine like family member 1)
- TAFA4 (TAFA chemokine like family member 4)
- TSG101 (tumor susceptibility 101)
- VPS25 (vacuolar protein sorting 25 homolog)
- ZFYVE28 (zinc finger FYVE-type containing 28)
- ZGPAT (zinc finger CCCH-type and G-patch domain containing)
